LUNG CANCER
Homo sapiens, Enrichr library ClinVar 2025

Set type: genes associated with a disease
Resource: https://www.ncbi.nlm.nih.gov/clinvar/

Genes (13):
- FASLG (Fas ligand)
- SMAD4 (SMAD family member 4)
- KMT2D (lysine methyltransferase 2D)
- PRKN (parkin RBR E3 ubiquitin protein ligase)
- BARD1 (BRCA1 associated RING domain 1)
- BRCA1 (BRCA1 DNA repair associated)
- PALB2 (partner and localizer of BRCA2)
- EGFR (epidermal growth factor receptor)
- SLC19A1 (solute carrier family 19 member 1)
- ERBB2 (erb-b2 receptor tyrosine kinase 2)
- CASP8 (caspase 8)
- ALK (ALK receptor tyrosine kinase)
- NRAS (NRAS proto-oncogene, GTPase)
